# SCF-beta-TrCP mediated degradation of Emi1

Organism: Homo sapiens
Source: Harmonizome dataset Reactome Pathways 2014
Set type: pathway

Genes (54):
PSMD2, PSMA7, PSMD8, PSMC1, PSMD7, PSMB10, PSME1, PSMD5, PSMB5, PSMD3, PSMB2, PSMA6, PSMD6, SKP1, PSMB1, RPS27A, PSMD9, PSME4, PSMB8, PSMD11, FZR1, PSMD4, PSMB6, PSMC4, PSMC3,
PSMD12, PSMD10, UBA52, PSMA1, BTRC, PSMB3, PSME3, PSMA8, CUL1, PSME2, PSMA4, PSMB9, UBC, FBXO5, PSMC6, PSMD14, CDC20, PSMD1, PSMB11, PSMC5, PSMA5, PSMB7, PSMB4, UBB, PSMA2,
PSMA3, PSMD13, PSMC2, PSMF1

Link: http://www.reactome.org/PathwayBrowser/#/R-HSA-174113
